# cytidine deaminase activity

Organism: Macaca mulatta
Source: Gene Ontology annotations
Aspect: molecular function
Evidence codes: IBA biological aspect of ancestor; IDA direct assay; IEA electronic annotation; ISS sequence or structural similarity

Catalysis of the reaction: cytidine + H+ + H2O = uridine + NH4 and deoxycytidine + H+ + H2O = deoxyuridine + NH4+.

Genes annotated directly (9):
- AICDA (activation induced cytidine deaminase): enables, IBA; IEA
- APOBEC1 (apolipoprotein B mRNA editing enzyme catalytic subunit 1): enables, IBA
- APOBEC2 (apolipoprotein B mRNA editing enzyme catalytic subunit 2): enables, IBA; IEA
- APOBEC3A (apolipoprotein B mRNA editing enzyme catalytic subunit 3A): enables, IBA
- APOBEC3B (apolipoprotein B mRNA editing enzyme catalytic subunit 3B): enables, IBA
- APOBEC3G (apolipoprotein B mRNA editing enzyme catalytic subunit 3G): enables, IEA; IBA; ISS
- APOBEC3H (apolipoprotein B mRNA editing enzyme catalytic subunit 3H): enables, IDA PMID:16571802; IBA; IEA
- CDA (cytidine deaminase): enables, IEA; IBA
- CDADC1 (cytidine and dCMP deaminase domain containing 1): enables, IEA

Identifier: GO:0004126
Synonyms: (deoxy)cytidine deaminase activity
Parent terms: is a hydrolase activity, acting on carbon-nitrogen (but not peptide) bonds, in cyclic amidines; is a deaminase activity
